GO term: response to UV-A
Species: Mus musculus
Database: Gene Ontology annotations
Description: Any process that results in a change in state or activity of a cell or an organism (in terms of movement, secretion, enzyme production, gene expression, etc.) as a result of a UV-A radiation stimulus. UV-A radiation (UV-A light) spans the wavelengths 315 to 400 nm.
Identifier: GO:0070141
Synonyms: response to UV-A light stimulus; response to UV-A radiation stimulus; response to UVA light stimulus; response to UVA radiation stimulus
Parent terms: is a response to UV
Child terms with annotated genes: cellular response to UV-A (11)
Aspect: biological process
Evidence codes: IEA electronic annotation; IMP mutant phenotype; ISO sequence orthology; ISS sequence or structural similarity

Genes annotated directly (4):
- Akt1 (Akt serine/threonine kinase 1): involved in, IEA; ISO
- Ccnd1 (cyclin D1): involved in, ISS; IEA; ISO
- Cryaa (crystallin, alpha A): acts upstream of or within, IMP PMID:9813033
- Egfr (epidermal growth factor receptor): involved in, IEA; ISO

Further genes annotated to more specific terms (11):
Cers1, Mme, Mmp1b, Mmp2, Mmp3, Mmp9, Opn1sw, Opn3, Opn5, Ppid, Timp1
